Organism: Mus musculus
Source: Alliance of Genome Resources disease annotations
Evidence codes: IEA electronic annotation

Associated genes (1):
- Rp1l1 (retinitis pigmentosa 1 homolog like 1): implicated via orthology, IEA based on RP1L1 (Hsa)

Disease: occult macular dystrophy
A macular degeneration that is characterized by a central cone dysfunction leading to a loss of vision with a normal fundus and normal fluorescein angiography findings.
Identifier: DOID:0050578
Synonyms: OCCULT MACULOPATHY; OCMD; OMD
Parent terms: is a macular degeneration
